PD178295
Homo sapiens, Probes & Drugs

Targets (4):
- PNMT (phenylethanolamine N-methyltransferase): biochemical pActivity 4.42
- ADRA2A (adrenoceptor alpha 2A): biochemical pActivity 5.24
- ADRA2B (adrenoceptor alpha 2B): biochemical pActivity 5.24
- ADRA2C (adrenoceptor alpha 2C): biochemical pActivity 5.24
